regulation of erythrocyte differentiation
Mus musculus, Gene Ontology annotations

Any process that modulates the frequency, rate or extent of erythrocyte differentiation.

Identifier: GO:0045646
Synonyms: regulation of RBC differentiation; regulation of red blood cell differentiation
Parent terms: is a regulation of myeloid cell differentiation
Regulates: regulates erythrocyte differentiation
Child terms with annotated genes: regulation of definitive erythrocyte differentiation (4); regulation of primitive erythrocyte differentiation (3); negative regulation of erythrocyte differentiation (11); positive regulation of erythrocyte differentiation (31)
Aspect: biological process
Evidence codes: IBA biological aspect of ancestor; IDA direct assay; IEA electronic annotation; IMP mutant phenotype; ISO sequence orthology; ISS sequence or structural similarity

Genes annotated directly (10):
- B2m (beta-2 microglobulin): acts upstream of or within, IMP PMID:9531620
- Cdk6 (cyclin dependent kinase 6): involved in, IEA; ISO
- Gfi1b (growth factor independent 1B): involved in, IMP PMID:17707228
- Hbb-b2 (hemoglobin, beta adult minor chain): acts upstream of or within, IMP (regulates erythrocyte differentiation) PMID:21281810
- Hspa9 (heat shock protein family A (Hsp70) member 9): involved in, ISS; IEA; ISO
- Lyn (Lyn proto-oncogene, Src family tyrosine kinase): involved in, IMP PMID:10594694
- Mir125a (microRNA 125a): acts upstream of or within, IDA (regulates erythrocyte differentiation) PMID:20660734
- P4htm (prolyl 4-hydroxylase, transmembrane (endoplasmic reticulum)): acts upstream of or within, IMP PMID:22955912 | involved in, IBA
- Setd1a (SET domain containing 1A): involved in, IMP PMID:27141965
- Spi1 (Spi-1 proto-oncogene): involved in, IEA; ISO

Further genes annotated to more specific terms (43):
Ets1, Mapk14, Ypel4, Stat5a, Mafb, Stat3, Brd1, Id2, Senp1, Klf13, Foxo3, Tal1, Abcb10, Hspa1b, Ldb1, Smap1, Gata1, Zfpm1, Hif1a, Zfp36l1, Kat7, Acvr1b, Zfp36, Nckap1l, Gata2,
Inhba, Hspa1a, Rbfox2, Mims2, Hmgb2, Acvr2a, Isg15, Inpp5d, Hoxa5, Ankrd54, Glul, Med1, Kdm1a, Prkdc, Lmo2, Stat5b, Prmt1, Stat1
